Drug-Induced Acute Liver Injury
Homo sapiens, Harmonizome dataset DisGeNET Gene-Disease Associations

Link: https://www.disgenet.org/browser/0/1/0/C3658290
Set type: disease
Association: gene-disease associations curated from genetic association studies
Measurement: genetic association by data aggregation from genome-wide association and other genetic association studies

Genes (289):
AASS, ABCB1, ABCC1, ABCC2, ABI1, ACOX3, ACSL1, ACTB, ACTN4, ACTR3, ADAM8, ADIPOQ, AGT, AHR, AIFM1, ALB, ALDH1L2, ALDH9A1, ALDOB, AMBP, ANXA2, ANXA6, APOA1, APOE, APOH,
ARG1, ARNT, ATG5, ATOH8, ATP6V1D, BAX, BDH1, BDKRB2, BLVRB, BPNT1, BRD4, BTD, C3, CA3, CADPS2, CANX, CAP1, CAT, CCDC80, CCL2, CCR2, CCT3, CCT5, CDC25B, CDS1,
CELA1, CES2, CFAP20, CFH, CHRM3, CKB, CLU, COL14A1, COL3A1, COQ9, CP, CPS1, CRP, CSF3, CTNNB1, CTSE, CXCL1, CXCL10, CYP1A2, CYP2A6, CYP2A7, CYP2B6, CYP2C19, CYP2C9, CYP2E1,
CYP3A4, CYP8B1, DBT, DDB1, DGAT2, DHFR, DHRS7, DLAT, DNAJB9, DNAJC12, DSC2, E2F1, ECHDC1, ECHS1, EDEM1, EIF2AK1, EIF4EBP2, ENO1, EPHX1, ERLEC1, ERN1, F2RL3, F3, FADS1, FADS2,
FASN, FCMR, FGA, FLT1, FMO3, FTL, GADD45A, GANAB, GC, GCLC, GCLM, GDA, GDI1, GGH, GOT1, GPD1, GPT, GRK4, GSN, GSR, GSTA4, GSTM1, GSTM2, GSTM3, GSTM4,
GSTO1, GSTP1, GSTT1, HACL1, HADHA, HAO2, HAVCR1, HBA2, HLA-A, HLA-B, HLA-DQB1, HLA-DRB1, HMGB1, HMOX1, HPD, HPRT1, HPX, HRH2, HSPA5, IFNA2, IFNG, IGF1, IL11, IL17A, IL18,
IL1A, IL1B, IL1R2, IL22, IL4, IL6, IMMT, IRAK1, ITPR1, JUND, KITLG, KNG1, KRT18, KRT8, LAP3, LBP, LCN2, LGALS3, LRAT, LTB4R, LTF, MAP1LC3B, MAP3K5, MAT1A, MCCC1,
MDH1, ME1, MED1, MMP2, MMP9, MST1, MST1R, MTHFR, MTPN, NAT2, NDUFS3, NFE2L2, NFXL1, NME2, NOTCH1, NOX4, NR0B2, NR1H3, NR1H4, NR1I2, NR1I3, NR2F2, NR5A2, NREP, OAS1,
OCIAD1, OGDH, OR51E2, P4HB, PAH, PAN2, PANX1, PARK7, PC, PCOLCE, PCYT1A, PDK4, PDLIM5, PEX11A, PGM1, PLAT, PLG, PLS3, PNP, PNRC1, POLG, POLR2G, PON1, PPARA, PPTC7,
PRKCD, PRKDC, PTF1A, PTGS2, PUM1, PYGL, PZP, RASA1, RBP1, RDH13, REEP5, RGN, RIPK3, S100A11, SELENBP1, SENP2, SERPINA6, SERPING1, SESN2, SGF29, SHC1, SLC10A7, SLC13A4, SLC22A8, SLC25A29,
SLPI, SNX18, SOD1, SOD2, SOD3, SORD, SORL1, SPIN2A, SPP1, SRP72, SULT1C3, SULT1E1, SULT2B1, SUOX, TAGLN2, TALDO1, TBXA2R, TCTN1, TF, TGFBR1, TLR5, TMED7, TMEM117, TMEM164, TMEM38B,
TNF, TTR, TUBA1A, TUBB4B, UBA5, UGT1A9, UNC93B1, USP5, VEGFA, VIM, VWF, WASL, XYLB, ZDHHC23
